Organism: Rattus norvegicus
Source: Rat Genome Database disease ontology annotations
Further genes annotated only to more specific terms: 433
Evidence codes: IAGP association of genotype and phenotype; IEP expression pattern; ISO sequence orthology

Genes annotated directly (30):
- Il18 (interleukin 18): ISO PMID:12925208
- Asip (agouti signaling protein): ISO from CTD PMID:32937126
- Adrb2 (adrenoceptor beta 2): susceptibility, ISO PMID:16955193
- Nod2 (nucleotide-binding oligomerization domain containing 2): ISO from CTD PMID:19467619
- Zfp36 (zinc finger protein 36): ISO from CTD PMID:15944294
- RT1-CE13 (RT1 class I, locus CE13): ISO PMID:7573371
- Sharpin (SHANK-associated RH domain interactor): ISO from CTD PMID:19650867
- Syk (spleen associated tyrosine kinase): ISO from CTD PMID:33782605
- Foxp3 (forkhead box P3): ISO PMID:22466646
- Csk (C-terminal Src kinase): ISO PMID:14975240
- Clock (clock circadian regulator): ISO PMID:21149897
- Dsg1 (desmoglein 1): ISO from CTD PMID:23974871
- Flg (filaggrin): ISO from CTD PMID:31330126
- Parp1 (poly (ADP-ribose) polymerase 1): ISO from CTD PMID:20561897
- Itgb2 (integrin subunit beta 2): ISO from CTD PMID:9653089
- Icam1 (intercellular adhesion molecule 1): treatment, ISO PMID:9366707
- Il13 (interleukin 13): ISO PMID:23171465; ISO from CTD PMID:31330126
- Trpv3 (transient receptor potential cation channel, subfamily V, member 3): IAGP PMID:16858425
- Cxcl12 (C-X-C motif chemokine ligand 12): ISO from CTD PMID:27206134
- RT1-Ba (RT1 class II, locus Ba): ISO from CTD PMID:16836882
- Ikbkb (inhibitor of nuclear factor kappa B kinase subunit beta): ISO PMID:12075355; ISO PMID:20200541
- Egfr (epidermal growth factor receptor): ISO from CTD PMID:27206134
- Egf (epidermal growth factor): ISO from CTD PMID:27206134
- Vcam1 (vascular cell adhesion molecule 1): ISO from CTD PMID:27206134
- Hcn2 (hyperpolarization activated cyclic nucleotide gated potassium and sodium channel 2): IEP PMID:23236374
- Tnf (tumor necrosis factor): ISO PMID:3171214
- Pla2g4a (phospholipase A2 group 4A): ISO from CTD PMID:18287786
- Ripk3 (receptor-interacting serine-threonine kinase 3): ISO PMID:22000287
- Fgf2 (fibroblast growth factor 2): ISO PMID:16507899
- Il4 (interleukin 4): ISO from CTD PMID:31330126

Disease: dermatitis
A skin disease characterized by itchy, erythematous, vesicular, weeping and crusting patches of skin.
Identifier: DOID:2723
Synonyms: dermatitides; inflammatory skin disease; skin inflammation
Parent terms: is a skin disease; is a Inflammation
Child terms with annotated genes: acrodermatitis (5); contact dermatitis (298); photosensitivity disease (29); pyoderma (10); pustulosis of palm and sole (2); folliculitis (2); bullous skin disease (105); seborrheic dermatitis (11); Seborrhea-Like Dermatitis with Psoriasiform Elements (1); Microcephaly, Congenital Cataract, and Psoriasiform Dermatitis (1); Drug Eruptions (77); Exfoliative Dermatitis (13); Neonatal Inflammatory Skin and Bowel Disease (2); Lipodermatosclerosis (1)
